Z-band streaming
Homo sapiens, Human Phenotype Ontology gene annotations

Streaming or smearing of the Z band, which is then no longer confined to a narrow zone which bisects the I band. The Z disk may extend across the I band or the entire sarcomere in a zigzag manner. Focal thickening, smudging, and blurring of the Z band takes place concurrently. Myofibrillar disorganization is a frequent but not invariable accompanying change.

Identifier: HP:0020203
Parent terms: is a Abnormal Z disk morphology

Genes with this phenotype in their diseases (10):
- TNNT1 (troponin T1, slow skeletal type): nemaline myopathy 5 (OMIM:605355, 4/4)
- UNC45B (unc-45 myosin chaperone B): myofibrillar myopathy 11 (OMIM:619178, 1/1)
- FXR1 (FMR1 autosomal homolog 1): myopathy, congenital proximal, with minicore lesions (OMIM:618823)
- SQSTM1 (sequestosome 1): distal myopathy with rimmed vacuoles (OMIM:617158)
- DES (desmin): neurogenic scapuloperoneal syndrome Kaeser type (OMIM:181400, 1/3)
- CFL2 (cofilin 2): nemaline myopathy 7 (OMIM:610687, 1/1)
- TUBA4A (tubulin alpha 4a): congenital myopathy 26 (OMIM:621225, 2/2)
- KY (kyphoscoliosis peptidase): myofibrillar myopathy 7 (OMIM:617114, 1/1)
- ACTN2 (actinin alpha 2): myopathy, distal, 6, adult-onset, autosomal dominant (OMIM:618655)
- HSPB8 (heat shock protein family B (small) member 8): myopathy, myofibrillar, 13, with rimmed vacuoles (OMIM:621078, 1/1)
